# protein carbonylation increased

Organism: Caenorhabditis elegans
Source: WormBase phenotype annotations

Animals exhibit an increase in the covalent modification of one or more native amino acid side chains in proteins to carbonyl derivatives such as an aldehyde or ketone.

Genes whose perturbation gives this phenotype (5):
- clk-1 (NADPH-dependent 3-demethoxyubiquinone 3-hydroxylase, mitochondrial): (allele) WBPaper00041212
- Y54G11A.22: (allele) WBPaper00041478
- Y54G11A.24: (allele) WBPaper00041478
- ctl-2 (Peroxisomal catalase 1): (allele) WBPaper00041478
- ctl-1 (Catalase-2): (allele) WBPaper00041478

Identifier: WBPhenotype:0002359
Parent terms: is a protein carbonylation variant
